Gene set: Golgin subfamily A
Species: Homo sapiens
Database: Harmonizome dataset InterPro Predicted Protein Domain Annotations
Link: https://www.ebi.ac.uk/interpro/entry/IPR024858
Set type: protein domain
Association: protein-protein domain associations by sequence similarity to domain signatures
Measurement: association by computational motif search

Genes (13):
GOLGA8O, GOLGA8J, GOLGA6B, GOLGA8N, GOLGA8B, GOLGA8R, GOLGA8A, GOLGA6A, GOLGA8M, GOLGA8H, GOLGA6D, GOLGA2, GOLGA6C
